Sexual Dysfunction, Physiological
Homo sapiens, Harmonizome dataset CTD Gene-Disease Associations

Link: http://ctdbase.org/detail.go?type=disease&acc=MESH:D012735
Set type: disease
Association: gene-disease associations by manual literature curation
Measurement: association by literature curation

Genes (86):
PRL, SLC22A2, CYP3A4, CASP3, KCNH2, TNF, FOS, ABCB1, HTR2A, CYP2D6, MAPK3, MAPK1, HTR2C, BDNF, CRH, BAX, KCNJ6, BCL2, DRD2, INS, POMC, TH, TAC1, KCNJ3, IL6,
AKT1, CAT, DEPP1, VEGFA, TAGLN, KCNJ5, IL1B, ALB, HTR1A, CASP7, NPPA, GAL, CYP3A5, CCL2, NPY, LHB, SLC22A3, IL1A, SLC6A4, PHYH, LSS, UGT1A1, REN, CYP2C9, SLC2A3,
CYP1A2, CDKN1A, SLC22A6, FSHB, CES2, CYP2C19, PENK, STMN1, CDKN1B, ADRB1, NFKB1, SREBF1, SCD, JUN, ADIPOQ, ASNS, CCND1, MYC, ABCG2, GDPD3, NUPR1, FAS, IFNG, IGF1R, NOS3,
EGFR, KCNN2, CTNNB1, SLC22A1, CALCA, RELA, SERPINA3, NR3C1, WIPI1, BCL2L1, COL1A1
